methionine synthase activity (GO:0008705)
Homo sapiens, miEAA, GO Annotations indirect mature

microRNAs (18):
- hsa-miR-106b-5p
- hsa-miR-10a-5p
- hsa-miR-193b-3p
- hsa-miR-218-5p
- hsa-miR-3064-3p
- hsa-miR-30a-5p
- hsa-miR-30b-5p
- hsa-miR-30c-5p
- hsa-miR-30d-5p
- hsa-miR-30e-5p
- hsa-miR-3616-5p
- hsa-miR-4635
- hsa-miR-4715-3p
- hsa-miR-484
- hsa-miR-548ao-5p
- hsa-miR-548ax
- hsa-miR-5585-5p
- hsa-miR-573
